GOMF_HISTONE_READER_ACTIVITY
Homo sapiens, MSigDB 2026.2.Hs, GO molecular function

histone reader activity

Exact source: GO:0140566

Members (118):
ATAD2B, ATRX, BARD1, BAZ2A, BRCA1, BRD1, BRD2, BRD3, BRD4, BRD7, BRD9, BRDT, BRPF1, BRPF3, CBX1, CBX2, CBX3, CBX4, CBX5, CBX8, CCDC38, CDY1, CDY1B, CDY2A, CDY2B,
CDYL, CDYL2, CHD1, CHD1L, CHD5, CHD8, CXXC1, DNAJC2, DNMT1, DPF2, DPPA3, FGF2, FMR1, H1-2, HDGFL2, HLTF, ING1, ING2, ING3, ING4, ING5, JADE1, JADE2, JADE3, JARID2,
KDM4A, KMT2E, L3MBTL1, L3MBTL2, LRWD1, MBTD1, MDC1, MECP2, MLLT10, MLLT3, MLLT6, MORC3, MORC4, MPHOSPH8, MSH6, MSL3, MSL3B, MTF2, NCAPD3, NCAPG2, PHF1, PHF13, PHF14, PHF19, PHF2,
PHF8, PHIP, PIH1D1, PWP1, PWWP2A, PYGO1, RAG2, RNF169, RRP8, SETDB1, SGF29, SPIN1, SPIN2A, SPIN2B, SPIN3, SPIN4, STK38, SUV39H1, SUV39H2, SUZ12, TAF1, TAF1L, TAF3, TAF7, TDRD3,
THAP7, TNF, TNRC18, TONSL, TP53BP1, TRIM24, TTLL12, UHRF1, UHRF2, UIMC1, USP15, WDR5, YEATS2, YEATS4, ZCWPW1, ZCWPW2, ZMYND11, ZMYND8
